Set: Plasma lipoprotein assembly
Species: Homo sapiens
Database: Harmonizome dataset Reactome Pathways 2024
Link: https://reactome.org/PathwayBrowser/#/R-HSA-8963898
Set type: pathway
Association: protein-pathway associations from curated pathways
Measurement: association by literature curation

Genes (19):
A2M ABCA1 APOA1 APOA2 APOA4 APOB APOC1 APOC2 APOC3 APOC4 APOE BMP1 MTTP P4HB PRKACA PRKACB PRKACG SAR1B ZDHHC8
